Organism: Homo sapiens
Source: miEAA, MNDR precursor

microRNAs (321):
hsa-let-7f-1, hsa-let-7c, hsa-mir-17, hsa-mir-376a-2, hsa-mir-181b-1, hsa-mir-517c, hsa-mir-1909, hsa-mir-1303, hsa-mir-877, hsa-mir-10a, hsa-mir-345, hsa-mir-362, hsa-mir-671, hsa-mir-503, hsa-mir-181c, hsa-mir-552, hsa-mir-518b, hsa-mir-10b, hsa-mir-26b, hsa-mir-301a, hsa-mir-617, hsa-mir-942, hsa-mir-151a, hsa-mir-99b, hsa-mir-21,
hsa-mir-593, hsa-mir-718, hsa-mir-592, hsa-mir-376b, hsa-mir-223, hsa-mir-1207, hsa-mir-513c, hsa-mir-134, hsa-mir-619, hsa-mir-561, hsa-mir-2116, hsa-mir-1231, hsa-mir-200a, hsa-mir-1915, hsa-mir-146b, hsa-mir-124-3, hsa-mir-124-2, hsa-mir-19b-1, hsa-mir-1273c, hsa-mir-370, hsa-mir-145, hsa-mir-125b-1, hsa-mir-524, hsa-let-7a-2, hsa-mir-451b,
hsa-mir-1246, hsa-mir-582, hsa-mir-328, hsa-mir-216a, hsa-mir-379, hsa-mir-92a-2, hsa-mir-452, hsa-mir-375, hsa-mir-135a-2, hsa-mir-107, hsa-mir-101-1, hsa-let-7i, hsa-mir-589, hsa-mir-550a-2, hsa-mir-92b, hsa-mir-2110, hsa-mir-301b, hsa-mir-212, hsa-mir-124-1, hsa-mir-99a, hsa-mir-23a, hsa-mir-203a, hsa-mir-142, hsa-mir-200b, hsa-mir-532,
hsa-mir-1275, hsa-mir-544b, hsa-mir-302f, hsa-mir-675, hsa-mir-1224, hsa-mir-28, hsa-mir-497, hsa-mir-127, hsa-mir-522, hsa-mir-1229, hsa-mir-100, hsa-mir-101-2, hsa-mir-425, hsa-mir-138-2, hsa-mir-520c, hsa-mir-205, hsa-mir-525, hsa-mir-29a, hsa-mir-502, hsa-mir-512-1, hsa-mir-491, hsa-mir-2861, hsa-mir-20a, hsa-mir-129-2, hsa-mir-149,
hsa-mir-4257, hsa-mir-135b, hsa-mir-614, hsa-mir-26a-2, hsa-mir-22, hsa-mir-218-1, hsa-mir-30a, hsa-mir-429, hsa-mir-93, hsa-mir-1260b, hsa-mir-3196, hsa-mir-139, hsa-mir-642a, hsa-mir-192, hsa-mir-188, hsa-mir-103a-1, hsa-mir-1234, hsa-mir-1290, hsa-mir-148a, hsa-mir-141, hsa-mir-519b, hsa-mir-371a, hsa-mir-2355, hsa-mir-195, hsa-mir-661,
hsa-mir-382, hsa-mir-33a, hsa-mir-548c, hsa-mir-191, hsa-mir-199b, hsa-mir-106a, hsa-mir-520g, hsa-mir-29b-1, hsa-mir-520d, hsa-mir-517a, hsa-mir-744, hsa-mir-302b, hsa-mir-140, hsa-mir-320c-2, hsa-mir-27a, hsa-mir-122, hsa-mir-183, hsa-let-7e, hsa-mir-449c, hsa-let-7f-2, hsa-mir-421, hsa-mir-184, hsa-mir-210, hsa-mir-376a-1, hsa-mir-30c-2,
hsa-mir-181b-2, hsa-mir-508, hsa-mir-181a-2, hsa-mir-194-1, hsa-mir-15b, hsa-mir-512-2, hsa-mir-7-3, hsa-mir-655, hsa-mir-3940, hsa-mir-432, hsa-mir-130b, hsa-mir-19a, hsa-mir-1249, hsa-mir-612, hsa-mir-125a, hsa-mir-583, hsa-mir-214, hsa-mir-222, hsa-mir-4306, hsa-mir-628, hsa-mir-34a, hsa-mir-1227, hsa-mir-627, hsa-mir-451a, hsa-mir-16-2,
hsa-mir-24-1, hsa-mir-7-1, hsa-mir-224, hsa-mir-625, hsa-mir-297, hsa-mir-1-2, hsa-let-7a-1, hsa-mir-135a-1, hsa-mir-483, hsa-mir-95, hsa-mir-18b, hsa-mir-342, hsa-mir-708, hsa-mir-654, hsa-mir-24-2, hsa-mir-605, hsa-mir-411, hsa-mir-657, hsa-mir-378i, hsa-mir-510, hsa-mir-92a-1, hsa-mir-146a, hsa-mir-196a-1, hsa-mir-29c, hsa-mir-16-1,
hsa-mir-1323, hsa-mir-758, hsa-mir-197, hsa-mir-652, hsa-let-7d, hsa-mir-584, hsa-mir-378f, hsa-mir-181d, hsa-mir-150, hsa-mir-520b, hsa-mir-624, hsa-mir-659, hsa-mir-1202, hsa-mir-152, hsa-mir-646, hsa-mir-199a-1, hsa-mir-581, hsa-mir-296, hsa-mir-320c-1, hsa-mir-323a, hsa-mir-662, hsa-mir-302a, hsa-mir-34b, hsa-mir-520e, hsa-mir-378g,
hsa-mir-885, hsa-mir-363, hsa-mir-126, hsa-mir-378a, hsa-mir-1245a, hsa-mir-147a, hsa-let-7b, hsa-mir-500a, hsa-mir-155, hsa-mir-668, hsa-mir-433, hsa-mir-1228, hsa-mir-198, hsa-mir-374b, hsa-mir-637, hsa-mir-1-1, hsa-mir-1245b, hsa-mir-204, hsa-mir-1322, hsa-mir-199a-2, hsa-mir-660, hsa-mir-616, hsa-mir-190a, hsa-mir-504, hsa-mir-632,
hsa-let-7g, hsa-mir-494, hsa-mir-635, hsa-mir-369, hsa-mir-499b, hsa-mir-523, hsa-mir-518f, hsa-mir-598, hsa-let-7a-3, hsa-mir-25, hsa-mir-193a, hsa-mir-323b, hsa-mir-30c-1, hsa-mir-3151, hsa-mir-187, hsa-mir-182, hsa-mir-1301, hsa-mir-548b, hsa-mir-518c, hsa-mir-410, hsa-mir-486-1, hsa-mir-7-2, hsa-mir-129-1, hsa-mir-130a, hsa-mir-217,
hsa-mir-711, hsa-mir-511, hsa-mir-30b, hsa-mir-3186, hsa-mir-550a-3, hsa-mir-302d, hsa-mir-200c, hsa-mir-590, hsa-mir-557, hsa-mir-938, hsa-mir-18a, hsa-mir-138-1, hsa-mir-125b-2, hsa-mir-221, hsa-mir-550a-1, hsa-mir-1183, hsa-mir-767, hsa-mir-513b, hsa-mir-487b, hsa-mir-1247, hsa-mir-1271, hsa-mir-601, hsa-mir-1266, hsa-mir-769, hsa-mir-103a-2,
hsa-mir-574, hsa-mir-29b-2, hsa-mir-3148, hsa-mir-338, hsa-mir-499a, hsa-mir-449b, hsa-mir-106b, hsa-mir-603, hsa-mir-96, hsa-mir-642b, hsa-mir-30d, hsa-mir-423, hsa-mir-519c, hsa-mir-26a-1, hsa-mir-218-2, hsa-mir-518e, hsa-mir-448, hsa-mir-27b, hsa-mir-15a, hsa-mir-196a-2, hsa-mir-542

microRNA set: Carcinoma hepatocellular
